# NEUROD2 (neuronal differentiation 2)

Organism: Homo sapiens
Source: ChEA3 tissue library, cervix
Content: genes co-expressed with the factor in samples of this tissue

Co-expressed genes (300):
MAFF, COX17, SINHCAFP3, ZPR1, AC090498.1, BMPR1B, LY96, AC073055.2, CD300E, KCNJ2, COMMD6, SELENOK, GPR84, HLA-DMA, CAMK2B, CTSS, ATAD3C, Z97634.3, AL513523.1, AL513523.2, CTB-63M22.1, CD48, TYROBP, RP11-139K1.2, RNASE6,
FGF23, RUNX3, CD53, CLEC12A, RPL36A-HNRNPH2, AHDC1, CYTIP, NCF2, PNPLA8, AIF1, GPR183, TREM1, BST1, FCER1G, CYBB, CLEC4E, FCAR, LPAR4, AQP9, IGSF6, RASGEF1B, CD52, RP11-706O15.8, ATP5PF, LY86,
LPXN, FCGR3A, GMFG, SERPINB9, LCP1, S100A12, PIK3AP1, CLEC4D, CARD16, AC016739.2, ITGAX, RALYL, ARHGDIB, CLEC7A, CD58, AC069542.1, NEDD4L, KGD4, EVI2A, PLEK, PILRA, AC091633.2, TMSB4XP4, MS4A6A, NLRP3,
TNFSF13B, PDGFA, APOBEC3D, BCL2A1, CHURC1-FNTB, EIF1B, DOCK2, ADGRE3, LAMTOR3, LCMT2, TMBIM4, SLC9A4, PTPRC, PIK3R5, RP11-382D8.5, SS18L2, CLEC5A, CASP1, GLRX, FERMT3, RPL34, TMEM35B, HAVCR2, TLR2, TFEC,
CD3D, LYZ, LCP2, CKLF-CMTM1, IL1B, TANK, ZNF302, CXCL14, TBXAS1, RGS1, FCGR2B, C9orf72, PLAUR, RP11-48B14.1, SLA, RP11-1046B16.1, EREG, XCL2, LSM3, ATP5F1A, RPL3P4, LRRC69, FGL2, C1orf162, FPR3,
CD36, CCL3, LGALS2, RP11-771F20.1, RPL36AL, LIMS1, LILRA3, TLR4, SCYL3, RIT1, SDHD, PSTPIP2, RPL24P2, RBX1, S100A8, AL592183.1, IAH1, CHST5, AC016708.2, NPL, C1orf54, CMTM7, RPS6KA6, CD69, PCDHA5,
GIMAP4, LYN, ALOX5AP, SLC7A7, ARHGAP15, CCNB3P1, MS4A7, CD163, KMO, COXFA4, ATP5MG, CASP4, ATG3, RP11-588L15.1, AC006386.1, AC012005.1, IL2RG, CD86, CCL3L3, GAPT, TNFAIP6, PECAM1, ZNF90, RP11-113I24.1, DNAJC15,
MTRNR2L3, PTPRE, ABRACL, CPB1, SEC61G, RHOH, HCLS1, MRPS33, ARHGAP25, NPC2, CTD-2287O16.1, S100B, ADAM28, APOC1, RP11-745O10.4, RP11-405L18.4, VPS29, FCN1, DNMT3A, IFI30, LILRA2, DAPP1, HAMP, VSIG4, CCNH,
MILR1, CKLF, MRPL57, SDCBP, FPR1, PLAC8, KCNJ15, RGS2, SIGLEC15, MTND1P23, SAMSN1, CSTA, MS4A4A, GTF2H5, DBI, MGST2, FBXO33, NR1I3, NDUFA6, MRPL33, RNF181, AC017079.4, NFKBID, SDCCAG8, SERPINA1,
TPMT, EYA1, CD28, ANKRD22, RNF13, GMFB, AOAH, IFNGR1, PDCL3, KCNJ3, PSENEN, HLA-DPB1, CCR1, ADAMDEC1, NOL7, RP11-346I3.2, KLRB1, EAF2, COX16, UQCR10, TMEM50B, TLR8, HCK, CADM1, SLAMF7,
IL1RN, CCRL2, MYO9A, SEM1, C3AR1, SHOC2, IL7R, CFP, PHACTR1, ANKRD12, TNFAIP8, CH17-60O17.11, IGHVII-44-2D, KLHL6, PRKCB, ELOC, B2M, LAIR1, ARFGAP3, FBXO6, RP11-570L14.1, NOP10, EVI2B, COX7A2, CD84,
RP11-809N15.3, MAEA, TBC1D7, CCL4, DYNLT1, LILRB2, FGR, GPR85, GIMAP2, COXFA4L3, PIK3CG, ATP6V0E1, RPL21P131, HLA-DRB1, LRRC56, ZNF267, HLA-DRB3, FCRL2, RP11-244J10.1, RPL10P3, POMP, HCST, CH17-8C20.5, G0S2, TNFRSF1B
